Organism: Homo sapiens
Source: Enrichr library PheWeb 2019
Set type: genes mapped to variants associated with a trait
Resource: http://pheweb.sph.umich.edu/

Genes (19):
ADCY7, AF165138.7, ATP11AUN, C7orf33, CACNA1A, CCSER1, CECR2, COL22A1, IRX6, MATN1, MSR1, NAALADL2, S1PR1, SCRT2, SLFN5, SPRY2, SYT1, TENM4, TMTC1

Gene list: Other persistent mental disorders due to conditions classified elsewhere
